Organism: Rattus norvegicus
Source: miEAA, GO Annotations indirect mature

microRNAs (1):
rno-miR-101a-3p

microRNA set: positive regulation of kidney development (GO:0090184)
